Organism: Mus musculus
Source: CellMarker 2.0
Tissue: Cerebellum
Condition: normal

Marker genes (3):
- Cdh22 (cadherin 22): experiment (PMID 34616064)
- Nxph1 (neurexophilin 1): experiment (PMID 34616064)
- Prkcd (protein kinase C, delta): experiment (PMID 34616064)

Cell type: Molecular layer interneuron type 2 cell (MLI2 cell), Cerebellum
Papers: A transcriptomic atlas of mouse cerebellar cortex comprehensively defines cell types. Nature 2021 (PMID 34616064)
